# post-translational protein modification

Organism: Bos taurus
Source: Gene Ontology annotations
Aspect: biological process
Further genes annotated only to more specific terms: 561
Evidence codes: IBA biological aspect of ancestor; IEA electronic annotation; ISS sequence or structural similarity

The process of covalently altering one or more amino acids in a protein after the protein has been completely translated and released from the ribosome.

Genes annotated directly (6):
- AURKB (aurora kinase B): involved in, IEA; ISS
- GOLGA7 (golgin A7): involved in, ISS; IEA
- PKN1 (protein kinase N1): involved in, ISS
- STT3A (STT3 oligosaccharyltransferase complex catalytic subunit A): involved in, IBA
- SUMF1 (sulfatase modifying factor 1): involved in, ISS; IEA
- ZDHHC9 (zinc finger DHHC-type palmitoyltransferase 9): involved in, IEA; ISS

Genes annotated directly: involved in, IEA (13):
BAZ1B DCAF1 PADI4 SIRT2 HLCS MAP3K12 SIRT6 RPS6KA4 TPST1 CCNA2 USP34 JAK2 PDF

Identifier: GO:0043687
Synonyms: post-translational amino acid modification; post-translational modification; posttranslational amino acid modification; posttranslational modification; posttranslational protein modification; PTM
Parent terms: is a protein modification process
Child terms with annotated genes: protein poly-ADP-ribosylation (4); protein auto-ADP-ribosylation (9); protein modification by small protein conjugation or removal (555)
